Disease: TSHZ3-related congenital anomalies of kidney-urinary tract-intellectual disability syndrome
Species: Homo sapiens
Database: Orphanet rare diseases and associated genes
Identifier: ORPHA:726799
Parent terms: is a Multiple congenital anomalies/dysmorphic syndrome-intellectual disability; is a Syndromic renal or urinary tract malformation; is a Genetic multiple congenital anomalies/dysmorphic syndrome-intellectual disability

Associated genes (1):
- TSHZ3 (teashirt zinc finger homeobox 3): disease-causing germline mutation(s), PMID:36553458 PMID:39420202
